Estrogen-related receptor-gamma (ESRRG)
Therapeutic Target Database, literature-reported target

Gene: ESRRG
Synonyms: Nuclear receptor subfamily 3 group B member 3; NR3B3; KIAA0832; Estrogen-related receptor gamma; Estrogen receptor-related protein 3; ERRG2; ERR3; ERR gamma-2
Class: Nuclear hormone receptor
Function: Binds specifically to an estrogen response element and activates reporter genes controlled by estrogen response elements. Induces the expression of PERM1 in the skeletal muscle. Orphan receptor that acts as transcription activator in the absence of bound ligand.

Drugs by highest clinical status
Investigative: GSK4716 (agonist); DY131 (agonist); biochanin A (agonist); daidzein (agonist)
